microRNA set: mir-1294
Species: Homo sapiens
Database: miEAA, miRBase Family precursor

microRNAs (1):
hsa-mir-1294
